# Fibroblast-like cell, Embryonic heart

Organism: Homo sapiens
Source: CellMarker 2.0
Tissue: Embryonic heart
Condition: normal

Marker genes (3):
- POSTN (periostin): review (PMID 34272501)
- COL1A1 (collagen type I alpha 1 chain): review (PMID 34272501)
- COL1A2 (collagen type I alpha 2 chain): review (PMID 34272501)

Papers: Genomic frontiers in congenital heart disease. Nature reviews. Cardiology 2021 (PMID 34272501)
